# embryonic lateral longitudinal glial cell

Organism: Drosophila melanogaster
Source: Alliance of Genome Resources curated wild-type expression

Embryonic interface glial cell that has its final (larval) position at the lateral surface of the neuropil (Ito et al., 1995). It migrates from its position in the lateral row above the longitudinal connective during stage 16, leaving behind processes to maintain a connection to the dorsal longitudinal glia (Ito et al., 1995). There are usually two of these cells per hemineuromere in the late larva (Ito et al., 1995; Beckervordersandforth et al., 2008; Peco et al., 2016). They are a sibling pair that will become larval astrocytes (Peco et al., 2016).

Genes expressed here (10):
- hkb (huckebein): (embryonic stage 11, in situ reporter) PMID:18296030; (embryonic stage 15, in situ reporter) PMID:18296030; 5 more
- rau (rau): (dorsal closure stage, RNA in situ) PMID:18296030; (embryonic stage 14, RNA in situ) PMID:18296030; 7 more
- ftz (fushi tarazu): (embryonic stage 8, in situ reporter) PMID:18296030; (embryonic stage 11, in situ reporter) PMID:18296030; 11 more
- alrm (astrocytic leucine-rich repeat molecule): (embryonic stage 14, RNA in situ) PMID:18296030; (embryonic stage 15, RNA in situ) PMID:18296030; 5 more
- Gabat (gamma-aminobutyric acid transaminase): (embryonic stage 15, RNA in situ) PMID:18296030; (embryonic stage 13, RNA in situ) PMID:18296030; 2 more
- Nep4 (Neprilysin 4): (embryonic stage 16, RNA in situ) PMID:18296030; (embryonic stage 15, RNA in situ) PMID:18296030
- zfh2 (Zn finger homeodomain 2): (embryonic stage 13, immunohistochemistry) PMID:18296030; (embryonic stage 15, immunohistochemistry) PMID:18296030; 2 more
- mirr (mirror): (embryonic stage 16, in situ reporter) PMID:18296030; (embryonic stage 13, in situ reporter) PMID:18296030; 2 more
- eEF1alpha1 (eukaryotic translation elongation factor 1 alpha 1): (embryonic stage 15, in situ reporter) PMID:18296030; (embryonic stage 16, in situ reporter) PMID:18296030; 1 more
- Dr (Drop): (embryonic stage 12, immunohistochemistry) PMID:18296030; (embryonic stage 10, immunohistochemistry) PMID:18296030; 7 more

Identifier: FBbt:00001313
Synonyms: L-IG; lateral IG; lateral interface glial cell; P-LG; posterior LG; posterior longitudinal glial cell
Parent terms: is a embryonic longitudinal glial cell
